GO term: peptidase activity
Species: Bos taurus
Database: Gene Ontology annotations
Description: Catalysis of the hydrolysis of a peptide bond. A peptide bond is a covalent bond formed when the carbon atom from the carboxyl group of one amino acid shares electrons with the nitrogen atom from the amino group of a second amino acid.
Identifier: GO:0008233
Synonyms: hydrolase, acting on peptide bonds; peptide hydrolase activity; protease activity
Parent terms: is a hydrolase activity; is a catalytic activity, acting on a protein
Child terms with annotated genes: endopeptidase activity (398); ATP-dependent peptidase activity (8); cysteine-type peptidase activity (155); serine-type peptidase activity (184); metallopeptidase activity (179); exopeptidase activity (89); omega peptidase activity (10); ubiquitin-like protein peptidase activity (102); aspartic-type peptidase activity (49); glutamic-type peptidase activity (1); threonine-type peptidase activity (14)
Aspect: molecular function
Further genes annotated only to more specific terms: 403
Evidence codes: IBA biological aspect of ancestor; IEA electronic annotation; ISS sequence or structural similarity

Genes annotated directly (14):
- ACE (angiotensin I converting enzyme): enables, ISS; IEA
- ADAMTS4 (ADAM metallopeptidase with thrombospondin type 1 motif 4): enables, IEA; ISS
- CAPN1 (calpain 1): enables, ISS
- CAPN3 (calpain 3): enables, IEA; ISS
- LACTB (lactamase beta): enables, ISS; IBA
- LAP3 (leucine aminopeptidase 3): enables, ISS; IBA
- LONP2 (lon peptidase 2, peroxisomal): enables, IBA; IEA
- MMP1 (matrix metallopeptidase 1): enables, ISS
- MMP9 (matrix metallopeptidase 9): enables, ISS; IEA
- NAPSA (napsin A aspartic peptidase): enables, ISS
- PARK7 (Parkinsonism associated deglycase): enables, ISS; IEA
- PGPEP1L (pyroglutamyl-peptidase I like): enables, IBA
- PREPL (prolyl endopeptidase like): enables, IBA; IEA
- SEC11A (SEC11 homolog A, signal peptidase complex subunit): enables, IEA; IBA

Genes annotated directly: enables, IEA (174):
A0A1R3UGP4, A0A3Q1MEU3, A0AAA9SLW0, A0ABI0NQP1, ACE3, ACR, AMZ1, AMZ2, ANPEP, APEH, ASTL, BLMH, BMP1, BRCC3, C1R, C1RL, C1S, CAPN10, CAPN11, CAPN12, CAPN13, CAPN14, CAPN15, CAPN5, CAPN7,
CAPN8, CASP1, CASP14, CASP3, CASP7, CASP9, CELA2, CELA3, CFI, CMA1A, CMA1B, COPS5, COPS6, CORIN, CTRA, CTRB1, CTRB2, CTSD, CTSH, CTSK, CTSS, DESI1, DESI2, DHH, DPEP3,
DPP7, E1B9E7, EIF3F, EIF3H, ELANE, ENPEP, ESPL1, F11, F12, F1MSR1, FAP, GZMA, GZMB, GZMK, GZMM, HABP2, HGFAC, HM13, HPN, HTRA2, IHH, KLK1, KLK10, KLK12, KLK13,
KLK14, KLK15, KLK4, KLK5, KLK6, KLK7, KLK8, KLK9, LGMN, LNPEP, LOC100125946, LOC101902149, LOC112447768, LOC505326, LOC505658, LOC508858, LOC527795, LOC529047, LOC617313, LOC786126, LOC786948, LOC788394, LVRN, MASP1, MASP2,
MME, MMP11, MMP12, MMP13, MMP2, MMP3, MMP7, MMP8, MPND, MYSM1, NLN, OVCH1, OVCH2, PCSK2, PCSK7, PEPD, PIGK, PLG, PREP, PROC, PRPF8, PRSS12, PRSS2, PRSS21, PRSS22,
PRSS27, PRSS33, PRSS36, PRSS38, PRSS41, PRSS42, PRSS44, PRSS46, PRSS48, PRSS50, PRSS53, PRSS55, PRSS56, PRSS57, PRSS59, PRSS8, PRTN3, PSMB5, PSMD14, PSMD7, REN, RHBDD1, SEC11C, SHH, SPCS2,
SPICE1, ST14, STAMBP, STAMBPL1, TMPRSS11A, TMPRSS11BNL, TMPRSS11C, TMPRSS11D, TMPRSS11E, TMPRSS11F, TMPRSS11G, TMPRSS12, TMPRSS13, TMPRSS2, TMPRSS3, TMPRSS4, TMPRSS5, TMPRSS6, TMPRSS7, TMPRSS9, TPP1, TPSB2, UNC5CL, ZMPSTE24
